gastrointestinal system cancer
Homo sapiens, DISEASES (Jensen lab), knowledge channel; confidence from 1 to 5

An organ system cancer located in gastrointestinal tract that is manifested in organs of the gastrointestinal system.

Identifier: DOID:3119
Synonyms: cancer of digestive system; cancer of gastrointestinal tract; cancer of the digestive system; cancer of the gastrointestinal tract; digestive system cancer; digestive system cancers
Parent terms: is a organ system cancer; is a Gastrointestinal Neoplasms
Child terms with annotated genes: hepatobiliary system cancer (34); stomach cancer (2); gastrointestinal stromal tumor (7)

Genes annotated directly: confidence 5, MedlinePlus (42):
TP53, RNF43, EGFR, KRAS, IDH2, PEG3, SDHA, PTEN, MET, ARAF, SMAD4, PBRM1, CDK6, BAP1, BRCA2, CTNNA1, ARID1A, KMT2C, FGFR2, TSC1, SDHB, BRAF, PDGFRA, PIK3CA, LAMA2,
RADIL, ROBO2, PTPN3, SDHC, CDH1, SDHD, NF1, KIT, GNAS, PCDHA13, IDH1, BRCA1, ERBB3, RB1, NRAS, TERT, NDC80
